Organism: Macaca mulatta
Source: Gene Ontology annotations
Aspect: biological process
Evidence codes: IBA biological aspect of ancestor; IEA electronic annotation

Genes annotated directly (2):
- CETP (cholesteryl ester transfer protein): involved in, IBA; IEA
- GK (glycerol kinase): involved in, IBA; IEA

Genes annotated directly: involved in, IEA (6):
- APOA5 (apolipoprotein A5)
- APOE (apolipoprotein E)
- FITM2 (fat storage inducing transmembrane protein 2)
- LMF1 (lipase maturation factor 1)
- LPL (lipoprotein lipase)
- SEL1L (SEL1L adaptor subunit of ERAD E3 ubiquitin ligase)

Genes annotated directly: involved in, IBA (6):
- APOBR (apolipoprotein B receptor)
- APOC1 (apolipoprotein C1)
- APOC1A
- GK2 (glycerol kinase 2)
- GK5 (glycerol kinase 5)
- LOC705001

Further genes annotated to more specific terms (37):
A0A5F8AAQ7, AGMO, AGPAT2, APOB, CPS1, DGAT1, DGAT2, FABP1, FABP4, FABP6, GPAM, GPAT2, GPAT3, GPAT4, LIPC, LIPE, LIPG, LOC114675509, LPGAT1, LPIN1, LPIN2, LPIN3, MGLL, MOGAT1, MOGAT2,
MOGAT3, PNLIP, PNLIPRP1, PNLIPRP2, PNLIPRP3, PNPLA1, PNPLA2, PNPLA3, PNPLA4, PNPLA5, SIRT1, TMEM68

GO term: triglyceride metabolic process
The chemical reactions and pathways involving triglyceride, any triester of glycerol. The three fatty acid residues may all be the same or differ in any permutation. Triglycerides are important components of plant oils, animal fats and animal plasma lipoproteins.
Identifier: GO:0006641
Synonyms: triacylglycerol metabolic process; triacylglycerol metabolism; triglyceride metabolism
Parent terms: is a acylglycerol metabolic process
Child terms with annotated genes: triglyceride mobilization (2); triglyceride biosynthetic process (18); triglyceride catabolic process (20); triglyceride acyl-chain remodeling (1)
